KLK12 (Homo sapiens): relations recorded in curated interaction databases

KLK12 interacts with ATP7A (BioGRID) [PMID 33961781]; CXCR6 (BioGRID) [PMID 33961781]; FOCAD (BioGRID) [PMID 33961781]; MAP1A (BioGRID) [PMID 33961781]; NEMF (BioGRID) [PMID 33961781]; RABL6 (BioGRID) [PMID 33961781]; RBMXL1 (BioGRID) [PMID 33961781]; TRO (BioGRID) [PMID 33961781]; TUBA8 (BioGRID) [PMID 33961781]; UTP11 (BioGRID) [PMID 33961781].